# cellular detoxification

Organism: Drosophila melanogaster
Source: Gene Ontology annotations
Aspect: biological process
Evidence codes: ISM sequence model; ISS sequence or structural similarity

Any process carried out at the cellular level that reduces or removes the toxicity of a toxic substance. These may include transport of the toxic substance away from sensitive areas and to compartments or complexes whose purpose is sequestration of the toxic substance.

Genes annotated directly (2):
- MtnC (Metallothionein C): involved in, ISS
- MtnF (Metallothionein F): involved in, ISM PMID:33109013

Further genes annotated to more specific terms (68):
se, Prx1, GstT1, GstE6, CG4009, Mgstl, Ccs, GstD11, GstO2, glob1, DJ-1alpha, GstS1, CG12896, GstO1, Prx6c, CG4390, Trxr2, GstD8, Fdh, Pxt, Sod2, Sod1, Pxn, CG10211, tzn,
Marc, Prx3, CatB, Pxd, Glo1, Duox, Sesn, GstE10, CG33177, Dld, GstT4, Prx5, Hmt-1, Cat, MtnA, Prx4, Rsod, D2hgdh, CG33178, Clic, GstT3, MtnD, Gpxl, Sod3, CG4511,
GstT2, dj-1beta, Srx, cysu, Prx2, Irc, CG42331, Gtpx, Trxr1, SelT, GstO3, Prx6a, GstD2, Prx6b, cd, GstD1, GstE7, MtnB

Identifier: GO:1990748
Parent terms: is a cellular process; is a detoxification; part of cellular response to toxic substance
Child terms with annotated genes: cellular detoxification of nitrogen compound (1); cellular oxidant detoxification (58); toxic metabolite repair (1); cellular detoxification of aldehyde (5); cellular detoxification of metal ion (5)
